Organism: Homo sapiens
Source: Enrichr library DisGeNET
Set type: genes associated with a disease
Resource: https://www.disgenet.org

Genes (154):
ACKR1, ACKR2, ACOXL, ACVRL1, ADGRF5, AIM2, ANAPC10, ANKRD55, ARHGEF11, ARRDC2, ARVCF, ASH1L, ATF6, ATP1A2, ATP1A4, ATXN2, BCL2, BCL2L11, C1orf226, CADM3, CADM3-AS1, CCDC26, CCDC69, CCND3, CCR2,
CCR3, CD1E, CD300LF, CDH23, CDK6, CDKN2A, CDX2, CFAP45, CMKLR1, CNTNAP5, COL4A1, CRYBG2, CSF1, CSF1R, CSNK1G1, CTDP1, CX3CR1, DAP3, DDR2, DOCK10, DPP8, DUSP14, DYNC2H1, EHD4, EMID1,
EPS15L1, ERF, ETS1, ETV3L, EVI5, FCER1A, FCRL2, FCRL3, FCRL4, FCRL5, FCRLA, FLT3, FOXO1, GABBR2, GCNT2, GGT5, GLMN, GNA12, GPR35, GSDMA, GYPA, HLA-DPB1, HYDIN, IFI16, IKZF1,
IL17RA, IRF8, ITGA4, JAML, KCNH5, KCNJ10, KCNN4, KDELR2, KIRREL1, KSR1, LINC00578, LINC01133, LYZ, MAST1, MEF2D, MIR3667HG, MIR3936HG, MSTO2P, MYO16, NFIX, NFKBIE, NHERF1, NINJ2, NOL4L, NOL4L-DT,
NOS1AP, NOSTRIN, NTRK1, NUF2, OLFML2B, OR6N1, OTUB1, PAK2, PAN3, PDGFRB, PEAR1, PLCB1, PNKD, POC1B, PROK2, PRTFDC1, PTGR1, RAB37, RCBTB1, RIN3, RIT1, RPAP2, RPN1, RREB1, RRP12,
SETD2, SH2B3, SHC1, SLC22A4, SLC2A1, SLC41A1, SMG6, SNHG28, SPC25, SPTA1, SSBP4, SSH2, STXBP6, TBC1D14, THRB, TNFRSF13B, TNFRSF1A, TREML2, TRPS1, TSPOAP1-AS1, TTC24, VARS1, VMP1, VSIG8, VSIR,
WBP1L, ZBTB7B, ZNF366, ZYG11A

Gene list: Monocyte count procedure
